# NFIC

Organism: Homo sapiens
Source: Enrichr library Transcription Factor PPIs
Set type: proteins that physically interact with the named protein or belong to its complex

Genes (23):
CDK2, CEBPB, CREBBP, ELAVL1, GLRX, GSK3B, HSP90AA1, HSP90AB1, LLPH, MAPK8, MAPK9, NFIB, RFX1, SMURF1, SUMO2, TFAP4, TKTL2, TLX1, TPD52L3, UBC, ZCCHC14, ZFP28, ZKSCAN7
